# Setd5

Organism: Mus musculus
Source: miEAA, NPInter mature

microRNAs (36):
mmu-miR-103-3p mmu-miR-107-3p mmu-miR-145a-3p mmu-miR-150-3p mmu-miR-16-1-3p mmu-miR-185-5p mmu-miR-1894-3p mmu-miR-1b-5p mmu-miR-20a-3p mmu-miR-29a-3p mmu-miR-29b-3p mmu-miR-29c-3p mmu-miR-30c-1-3p mmu-miR-30c-2-3p mmu-miR-322-3p mmu-miR-323-3p mmu-miR-324-3p mmu-miR-330-3p mmu-miR-338-3p mmu-miR-342-3p mmu-miR-3473a mmu-miR-369-3p mmu-miR-374b-3p mmu-miR-410-3p mmu-miR-466l-3p
mmu-miR-468-3p mmu-miR-483-3p mmu-miR-485-3p mmu-miR-505-3p mmu-miR-546 mmu-miR-669f-3p mmu-miR-673-3p mmu-miR-713 mmu-miR-7b-5p mmu-miR-875-3p mmu-miR-882
